Set: Abnormal Outer Ear Morphology MP:0002177
Species: Mus musculus
Database: Enrichr library MGI Mammalian Phenotype Level 4 2024
Set type: genes associated with a phenotype
Resource: http://www.informatics.jax.org/

Genes (29):
- Abca12 (ATP-binding cassette, sub-family A member 12)
- Arb2a (ARB2 cotranscriptional regulator A)
- Bmp5 (bone morphogenetic protein 5)
- Cdo1 (cysteine dioxygenase 1, cytosolic)
- Chd7 (chromodomain helicase DNA binding protein 7)
- Col4a2 (collagen, type IV, alpha 2)
- Ddr1 (discoidin domain receptor family, member 1)
- Dlx5 (distal-less homeobox 5)
- Edaradd (EDAR associated via death domain)
- Ednra (endothelin receptor type A)
- Egfr (epidermal growth factor receptor)
- Eif3c (eukaryotic translation initiation factor 3, subunit C)
- Fgfr1 (fibroblast growth factor receptor 1)
- Gnas (GNAS complex locus)
- H13 (histocompatibility 13)
- Hoxa1 (homeobox A1)
- Hoxa2 (homeobox A2)
- Jak1 (Janus kinase 1)
- Kif1b (kinesin family member 1B)
- Tbx1 (T-box 1)
- Lrp6 (low density lipoprotein receptor-related protein 6)
- Pax8 (paired box 8)
- Pbx1 (pre B cell leukemia homeobox 1)
- Pgap1 (post-GPI attachment to proteins 1)
- Prkra (protein kinase, interferon inducible double stranded RNA dependent activator)
- Psph (phosphoserine phosphatase)
- Sptbn1 (spectrin beta, non-erythrocytic 1)
- Tcof1 (treacle ribosome biogenesis factor 1)
- Vps25 (vacuolar protein sorting 25)
